Organism: Mus musculus
Source: Mouse Genome Informatics, Mammalian Phenotype annotations of single-gene genotypes

Genes whose perturbation gives this phenotype (4):
- Gh (growth hormone): Gh<Sma1>/Gh<Sma1> PMID:14726450; Gh<Sma1>/Gh<+> PMID:14726450
- Ghr (growth hormone receptor): Ghr<tm1Jjk>/Ghr<tm1Jjk> PMID:10067829
- Hsd17b3 (hydroxysteroid (17-beta) dehydrogenase 3): Hsd17b3<tm1.2Mpo>/Hsd17b3<tm1.2Mpo> PMID:32190925
- Zfp521 (zinc finger protein 521): Zfp521<tm1Nohk>/Zfp521<tm1Nohk> PMID:24676388

Phenotype: decreased pituitary gland weight
reduction in the average weight of the compound gland suspended from the base of the hypothalamus
Identifier: MP:0008938
Synonyms: reduced pituitary gland weight; reduced pituitary weight
Parent terms: is a small pituitary gland; is a abnormal pituitary gland weight
